# 5' overhang single-stranded DNA endonuclease activity

Organism: Candida parapsilosis CDC317
Source: Gene Ontology annotations
Aspect: molecular function
Evidence codes: IEA electronic annotation

Catalysis of the hydrolysis of ester linkages within 5' overhang single-stranded deoxyribonucleic acid by creating internal breaks.

Genes annotated directly (1):
- DNA2 (bifunctional ATP-dependent DNA helicase/ssDNA endodeoxyribonuclease): enables, IEA

Identifier: GO:1990601
Synonyms: 5' overhang single-stranded DNA endodeoxyribonuclease activity
Parent terms: is a single-stranded DNA endonuclease activity
